Organism: Mus musculus
Source: Gene Ontology annotations
Aspect: molecular function
Evidence codes: IBA biological aspect of ancestor; IDA direct assay; IEA electronic annotation; IPI physical interaction; ISO sequence orthology; ISS sequence or structural similarity; NAS non-traceable author statement

Genes annotated directly (13):
- Ccl17: enables, IEA
- Ccl19: enables, ISS; IEA; ISO
- Ccl20: enables, IEA
- Ccl21a: enables, ISO
- Ccl21b: enables, ISO
- Ccl25: enables, ISS; ISO
- Ccl5: enables, IEA; ISO
- Ccrl2: enables, IPI with Rarres2 PMID:18794339; ISO
- Cx3cl1: enables, IEA
- Cxcl12: enables, ISS; ISO
- Cxcl16: enables, IPI with Cxcr6 PMID:11017100
- S100a14 (S100 calcium binding protein A14): enables, IBA; IEA; ISO
- Xcl1: enables, NAS PMID:20541533; IDA PMID:9632725; ISO

Further genes annotated to more specific terms (65):
AI182371, C3, Ccl1, Ccl11, Ccl12, Ccl2, Ccl21c, Ccl22, Ccl24, Ccl26, Ccl27a, Ccl28, Ccl3, Ccl4, Ccl6, Ccl7, Ccl8, Ccl9, Ccr2, Cklf, Cnih4, Creb3, Cx3cr1, Cxcl1, Cxcl10,
Cxcl13, Cxcl14, Cxcl15, Cxcl17, Cxcl2, Cxcl3, Cxcl5, Cxcl9, Defb1, Defb10, Defb11, Defb14, Defb15, Defb2, Defb3, Defb33, Defb34, Defb37, Defb38, Defb39, Defb4, Defb40, Defb5, Defb6, Defb7,
Defb8, Defb9, Gpr15lg, Hc, Itch, Jak1, Msmp, Nars1, Nes, Nup85, Pf4, Ppbp, Stat1, Stat3, Tff2

GO term: chemokine receptor binding
Binding to a chemokine receptor.
Identifier: GO:0042379
Parent terms: is a G protein-coupled receptor binding; is a cytokine receptor binding
Child terms with annotated genes: chemokine activity (44); CX3C chemokine receptor binding (3); CXCR chemokine receptor binding (12); CCR chemokine receptor binding (55)
